Organism: Danio rerio
Source: FishEnrichr library Phenotype GeneRIF Predicted zscore
Set type: genes predicted for the term from their co-expression with genes already linked to it

Genes (76):
akap12b, aldh1a3, amotl2a, aqp3a, ar, asb11, atoh1a, atp2b1a, cav1, cavin1b, ccnd1, cd2ap, cfl1l, cldnb, col12a1b, col1a1b, creb3l2, dlx3b, erbb2, fgf10a, fgf10b, fgf3, foxa3, gfi1aa, grhl1,
grhl3, gsc, has2, hmgcs1, id1, ism1, itga6b, itgav, itgb3a, jag1b, jupa, kcng4b, kitlga, kremen1, krt8, lft1, lum, mmp14a, mttp, myo6b, net1, ntn5, osr1, otomp, pappa2,
pax2a, pcsk5a, piezo1, pkd2, pkp2, rbm24a, runx2b, s100s, sfrp1a, six1b, slc17a8, smo, spint1a, tbx16, tbxta, tdgf1, tfap2c, tmc1, tmc2a, tp63, twist3, upk3b, vgll4l, vox, wnt11,
wnt5b

Gene set: otolith formation
